Gene list: abnormal cortical bone morphology
Species: Homo sapiens
Database: Harmonizome dataset GWASdb SNP-Phenotype Associations
Description: An abnormality of compact bone (also known as cortical bone), which forms the dense surface of bones. (Human Phenotype Ontology, HP_0003103)
Link: http://jjwanglab.org/gwasdb/gwasdb2/gwasdb2/go_trait/HP:0003103
Set type: phenotype
Association: gene-phenotype associations by manual GWAS curation
Measurement: genetic association by data aggregation from genome-wide association and other genetic association studies

Genes (365):
HLA-DRA, IL23R, STAT4, TSBP1, LPP, ATG16L1, NOTCH4, TNXB, BLTP1, OTUD3, ATXN2, ITGAM, HLA-DPA1, ERBB3, BAG6, TAP2, MCCD1, CARINH, HLA-F-AS1, EHMT2, CLEC16A, HLA-DMB, C2, NAA25, CD58,
NKX2-3, ETS1, CTSH, HLA-DQA2, HLA-DQB2, HLA-DRB4, IL13, EVI5, TAGAP, ZGPAT, CFB, TRAF1, TNFRSF1A, TNFSF14, AHI1, TNPO3, LACC1, BTNL2, PUS10, TNIP1, HLA-DQA1, TNFAIP3, GSDMB, CEP43, MST1,
MMEL1, BACH2, GLIS3, ANKRD55, CD86, SIRPG, IL2RA, HLA-DMA, CCR6, CD69, IFIH1, PRKD2, CYP24A1, METTL1, CDSN, PSORS1C1, POU5F1, CTLA4, CBLB, STAT3, SP140, PTPN2, TNFSF15, TCF19, SLC30A7,
KIF1B, BANK1, RNF5, BRD2, NCOA5, SPRED2, PPT2, CDKAL1, ZMIZ1, STAT2, LOC100506459, ITLN1, JAZF1, INAVA, ATXN2L, AGAP2, HORMAD2, SBNO2, DHX16, ICOSLG, AGER, TIMMDC1, MALT1, CD247, CD6,
IGF2, PHRF1, DKKL1, MAPK1, ZNF767P, SKAP2, ICOS, RNASEL, HLA-DPB1, PXK, PLEK, PVT1, ARHGAP31, CD40, CLECL1, CD226, SPATA2, MPV17L2, MERTK, C6orf15, ADAD1, SLC15A2, UBASH3A, BATF, CIMAP1B,
IL7R, CTNNA3, MLANA, ZFP90, LOC100506047, SLC44A4, IL17REL, MACIR, FAM107A, HLA-F, RPS6KB1, KCNMA1, ZBTB46, MANBA, SOX5, PRRC2A, HSPA1L, WHR1, MGAT5, EPS15L1, SKIC2, HCG22, HACE1, PRKRA, SPEF2,
LOC100294145, NELFE, SAE1, AK5, SUMF1, MSH5, MPHOSPH9, MYNN, SNHG28, TMEM39A, CLSTN2, SYK, GRB10, ARHGEF10, GPC5, PVR, ZNF433, KIF21B, VAV2, TRIM31, KANK1, MUCL3, LINC01551, ASAP1, PDZRN4,
CSMD1, LEKR1, NDFIP1, DNAJB11, RAPGEF5, RPL5, RREB1, RELN, FCRL3, NRXN1, MOG, C1GALT1, ALPK2, TRIM2, EGFL6, CHST12, PLCL2, NLRP11, CARMIL1, SLC24A3, TIAM1, TOGARAM2, TLL1, PCSK5, YWHAG,
MET, AXDND1, OPCML, TG, KPNB1, IL12A, LOC100506023, NCKAP5, GPR75-ASB3, SAMD12, VTI1A, POPDC3, POU2F3, FHIT, DDX39B, IMMP2L, HSDL1, ETV6, CDH18, PCDH7, DYSF, DIPK1A, ELMO1, ERBB4, PHACTR2,
HS6ST3, TRIM10, HDAC9, SDCBP2, NXN, TBC1D4, CLDN14, RNF213, PARD3B, TNKS, SMAD3, EFNA5, APBB1IP, MCTP2, CNDP2, GRM7, DGKQ, DPPA2, PKIA, HEMK1, RBMS3, CCHCR1, MAML3, GATC, CYFIP1,
NKAIN2, ALDH1A2, EVA1A, HSD17B2, CD300A, ZNF423, NSD1, CASK, COL27A1, SLIT3, NPHS2, DENND1A, ERG, TGFBR3, LRRC4C, PSORS1C2, ANKRD26P3, GRIK1, NRG1, GALNT17, CTNND2, STX8, E2F5, MAGEB10, TNP2,
RBFOX1, TRAPPC9, ST6GALNAC3, LOC388210, CACNA2D1, CPVL, MUC22, PTCHD1-AS, CPE, KSR2, ARHGEF12, CADM2, MUC21, SYN3, ZBTB20, CRACD, CPNE4, AACS, RIN2, BABAM2, ARHGEF3, TRIM26, ASB3, APOM, DNAAF4,
A2ML1, PLXNA2, CNTN6, ROBO2, OSBP2, NCF4, IL6, EPHA6, SFSWAP, LOC158435, RPS6KA1, ARHGAP17, PPP3CA, ZFP69, IL7, RAB3B, HNRNPLL, RRP1B, ALK, ARMC9, GFI1, AGBL1, KDM4C, TSPAN16, IRAK2,
GRIK4, GIMAP1-GIMAP5, DSCAML1, NOL10, TENM4, CENPM, AGPAT1, CHODL, RSPO2, NPAS3, C1QB, SUSD3, DOCK2, SORBS2, CADPS2, FBXO32, USP8, HPGDS, DNM3, LRRK1, UNC5B, PTGER3, CTNNA2, ICAM3, PDZD2,
CDH11, TTYH2, IL12RB2, HAPLN1, COL25A1, PAK5, TAFA1, MXD1, HDGFL3, DIAPH1, CYB5B, LOC440600, KLRB1, DSCAM, STK39
